Organism: Homo sapiens
Source: Enrichr library Rummagene transcription factors
Set type: gene sets mined from supplementary tables of open-access papers
Resource: https://rummagene.com/

Genes (26):
- ATG9A (autophagy related 9A)
- CCPG1 (cell cycle progression 1)
- KCNC4 (potassium voltage-gated channel subfamily C member 4)
- SH3GLB1 (SH3 domain containing GRB2 like, endophilin B1)
- ARFGEF2 (ARF guanine nucleotide exchange factor 2)
- HIPK3 (homeodomain interacting protein kinase 3)
- DNAJC5B (DnaJ heat shock protein family (Hsp40) member C5 beta)
- TBC1D20 (TBC1 domain family member 20)
- GLUD2 (glutamate dehydrogenase 2)
- HSPA1B (heat shock protein family A (Hsp70) member 1B)
- NBEA (neurobeachin)
- LAMA2 (laminin subunit alpha 2)
- ELF4 (E74 like ETS transcription factor 4)
- LXN (latexin)
- POLR3K (RNA polymerase III subunit K)
- ZNF106 (zinc finger protein 106)
- LIPG (lipase G, endothelial type)
- GLUD1 (glutamate dehydrogenase 1)
- IQCB1 (IQ motif containing B1)
- GUCY2F (guanylate cyclase 2F, retinal)
- FRK (fyn related Src family tyrosine kinase)
- PSMD14 (proteasome 26S subunit, non-ATPase 14)
- SLC29A2 (solute carrier family 29 member 2)
- DMRTA1 (DMRT like family A1)
- WDR45B (WD repeat domain 45B)
- ATP1B2 (ATPase Na+/K+ transporting subunit beta 2)

Set: PMC10363146-41598 2023 38681 MOESM1 ESM.pdf-416-EBF2 EBF2
Study: PMC10363146
